# peptide:proton symporter activity

Organism: Escherichia coli K-12
Source: Gene Ontology annotations
Aspect: molecular function
Evidence codes: IBA biological aspect of ancestor; IDA direct assay; IEA electronic annotation; IMP mutant phenotype; RCA reviewed computational analysis

Enables the transfer of a solute or solutes from one side of a membrane to the other according to the reaction: peptide(out) + H+(out) = peptide(in) + H+(in), up its concentration gradient. The transporter binds the solute and undergoes a series of conformational changes. Transport works equally well in either direction and is driven by hydrogen ion movement.

Genes annotated directly (4):
- dtpA (dipeptide/tripeptide:H(+) symporter DtpA): enables, IMP PMID:17158458; IDA PMID:18485005; IBA; IEA
- dtpB (dipeptide/tripeptide:H(+) symporter DtpB): enables, IDA PMID:18485005; IBA; IEA
- dtpC (dipeptide/tripeptide:H(+) symporter DtpC): enables, IMP PMID:24440353; IBA
- dtpD (dipeptide:H(+) symporter DtpD): enables, IBA; IEA; RCA PMID:7817396

Identifier: GO:0015333
Synonyms: peptide:hydrogen symporter activity
Parent terms: is a solute:proton symporter activity; is a peptide transmembrane transporter activity
